Gene set: swi/snf complex
Species: Homo sapiens
Database: Harmonizome dataset COMPARTMENTS Text-mining Protein Localization Evidence Scores
Description: A SWI/SNF-type complex that contains nine or more proteins, including both conserved (core) and nonconserved components; the Swi2/Snf2 ATPase is one of the core components. (Gene Ontology, GO_0016514)
Set type: cellular component
Association: protein-cellular component associations from automated text-mining of biomedical literature
Measurement: association by text-mining

Genes (137):
SMARCA4, SMARCB1, SMARCA2, SMARCC1, ARID1A, SMARCE1, PBRM1, ACTL6A, SMARCC2, ARID1B, SMARCA1, BANF1, THBS4, ARID2, DPF3, SMARCD2, PHF10, DPF2, SMARCD3, DNAH8, DPF1, ADNP, BRD7, SS18L1, BCL7C,
TSHZ3, ZZZ3, NR3C1, RASA2, AKIRIN2, SMARCA5, PHF6, H4C9, H4C6, H4C15, H4C12, H4C11, H4C5, H4C8, H4C1, H4C2, H4C14, H4C3, H4C4, H4C16, H4C13, BRD9, BCL7A, ACTL6B, EPHA6,
KAT14, ISYNA1, TBC1D24, CDX4, SGK2, PIH1D1, H3-7, H3-3B, H3-3A, METTL3, SS18, BRCA1, PRMT7, CREBBP, PRKAA2, MED7, ZMIZ1, GTF2I, NEUROD2, MLLT1, KAT2A, MCPH1, TP53, GNL3L, H2AC20,
H2AC19, H2AC18, HDAC1, H2BC9, H2BC26, H2BC18, H2BC5, H2BC4, H2BC7, H2BC1, CARM1, KLF1, BAP1, RRAD, TAX1BP1, ARID3A, TRIM9, PNPLA3, AADAT, TAF8, EHF, YY1, TBP, TADA2A, RB1,
PRMT1, CD44, PRMT3, TRIM27, HIPK3, KAT2B, BTAF1, SOX11, CEBPB, SGK3, NFIB, TADA3, KDM5A, PSMC5, BCOR, HLTF, AR, YEATS4, XRCC6, E2F6, XPC, BAZ2A, SFPQ, VMP1, ETS2,
SSX1, FLII, MYOD1, MTSS1, MITF, POU2F1, RELB, HDAC2, JARID2, CDX1, MYEF2, CHD3
